Organism: Mus musculus
Source: Alliance of Genome Resources disease annotations
Evidence codes: IEA electronic annotation

Associated genes (1):
- Arx (aristaless related homeobox): implicated via orthology, IEA based on ARX (Hsa)

Disease: X-linked lissencephaly 2
A lissencephaly characterized by structural brain anomalies, early-onset intractable seizures, severe psychomotor retardation, and ambiguous genitalia that has material basis in mutation in ARX on chromosome Xp21.3.
Identifier: DOID:0112238
Synonyms: hydranencephaly and abnormal genitalia; hydranencephaly with abnormal genitalia; LISX2; XLAG; XLAG (X-linked lissencephaly with abnormal genitalia) syndrome; X-linked lissencephaly-corpus callosum agenesis-genital anomalies syndrome
Parent terms: is a lissencephaly; is a X-linked monogenic disease; is a Urogenital Abnormalities
